Organism: Pseudomonas aeruginosa PAO1
Source: Gene Ontology annotations
Aspect: biological process
Evidence codes: IEA electronic annotation

Genes annotated directly (2):
- ggt (gamma-glutamyltranspeptidase): involved in, IEA
- PA0361 (gamma-glutamyltranspeptidase): involved in, IEA

GO term: glutathione catabolic process
The chemical reactions and pathways resulting in the breakdown of glutathione, the tripeptide glutamylcysteinylglycine, which acts as a coenzyme for some enzymes and as an antioxidant in the protection of sulfhydryl groups in enzymes and other proteins.
Identifier: GO:0006751
Synonyms: glutathione breakdown; glutathione catabolism; glutathione degradation
Parent terms: is a glutathione metabolic process; is a modified amino acid catabolic process; is a sulfur compound catabolic process
